ICD10:H520
Homo sapiens, DISEASES (Jensen lab), knowledge channel; confidence from 1 to 5

Genes annotated directly: confidence 5, MedlinePlus (4):
CHN1, MAFB, MFRP, PRSS56
